Organism: Homo sapiens
Source: Enrichr library Rummagene signatures
Set type: gene sets mined from supplementary tables of open-access papers
Resource: https://rummagene.com/

Labelled down (705):
ZBTB47 TMEM109 CILK1 SCRN3 CTSV NRGN RNF167 TMEM63C PERP BRCA2 KTN1 LIMS1 NECTIN1 CCNYL1 B3GNT2 CYSRT1 SEPTIN6 SLC29A3 PHAX MAPRE2 GLRX FOXN3 DGCR2 MGST3 PFKFB4
ABCD1 PDLIM2 KCTD3 PRKCQ DYNC2I2 TSPAN14 ZNF609 CBX2 MOCS1 LFNG VPS18 DNMBP SSR2 SYNJ2 RMI1 BMP7 METTL9 DLG5 ARMC7 MBNL3 GNA13 TRIM16 MRPL21 RAB38 SAMD15
HOXA7 TMED3 EMC10 LASP1 BRSK2 GMPR2 MORC2 BAIAP2 IREB2 ATPSCKMT TMSB4X JPT1 MBOAT7 MUTYH PPT1 PIK3C2B BPNT1 FOCAD PIK3R1 TNFSF12 LRRCC1 FOXRED2 PAFAH1B2 CEL NR3C1
LIPA SUPT4H1 SGCB ZNF99 SYDE1 ATP6V0E1 CASP6 CAMK2G PGRMC1 RIDA EFCAB11 MYLIP NACC2 TET3 TIMP2 AGAP1 TSN TPGS2 DNAJC1 TWIST1 PRKAR1A STING1 COL27A1 DNAAF5 SH3GL1
MRFAP1 DGCR6 WWOX TTC5 GSTCD JUP SASH1 PSMC3 RAD51C PANX1 STXBP4 PHKB DEK UNC13D POLR3B PCBD2 OAS1 MEA1 CCND3 MARCKS CHSY1 ANXA2 ATP1A3 CDR2L ITPK1
LSM3 IMP3 ATP6V0D1 SH3TC1 ANKMY2 CHD9 LDAH ZNF841 LGALS9C ORC1 SCAMP5 TLN2 HAUS3 THUMPD1 CFAP44 CD2AP ISG15 SMC1A FNBP1L CLSTN1 DAP SOAT1 ZNF836 ALG1L2 STXBP5
SEPTIN7 ANO1 UBFD1 OAS3 ERBB2 KLHDC3 MRPL15 PCLAF PXDN EIF2AK2 SKA3 THADA COL9A3 ANXA5 MGME1 MRM2 KRT18 DNAJC9 RPTOR TCF7L1 VARS2 BCR WDFY1 MRPL58 ECE1
PALM3 BCLAF1 NEO1 UCN2 HMGB1 ZMPSTE24 SLTM ALG1 SIN3A HRAS ICMT VWA1 MAGOHB SHTN1 TBCD PIGQ WDR25 SUMF1 MARVELD1 XRCC5 APAF1 HOXA2 RDX TIMM13 EFNB2
FAABTP CRISPLD2 TANC2 ECHS1 IDE ZNF622 SP110 SUMO3 TMED7-TICAM2 IFNAR1 YTHDF1 PRIM1 MRPL40 KEAP1 SFXN5 ELP6 TNFSF12-TNFSF13 TLR6 SRD5A3 LAP3 MYO5C LIN54 EEPD1 NARF BIN1
ZNF780A CDCA7L PHF12 TFR2 PLS3 BRCA1 RTKN2 LIMK2 LCN2 CPEB4 TOM1L2 UROD MTHFD1 DNER POLR2L ADRM1 GALNT10 TMED7 MPP7 ARID1B SPHK2 SP3 TRIM16L IFI27L2 MT2A
PSMD14 IQCE MSLN KLF2 LEO1 CCDC82 CDK5 NCK2 LCMT2 PDGFC STK36 RNF20 DPY19L1 CGN DTWD2 SMG7 SLC61A1 STAG1 IFI27L1 CCNYL3 CHST7 PEPD SLC30A6 LRP1 CCSER2
LGALS9 FDX1 COL12A1 LNPK PRPF19 CHEK1 TTYH3 CTCF ATP8B2 BCL9 IFIT1 ZNF729 CAPN1 CSK AGFG2 ECHDC1 UMPS BROX INSIG2 DAG1 RAB2A CDH1 MRPL1 PTTG1IP ZNF358
CLTA ATAD3C SHCBP1 POGLUT3 AIMP2 S100A3 TRIP11 MB21D2 DGCR6L TGFBR2 ATP6V0E2 GON7 ALDH16A1 DBI REEP5 ABHD2 EPN3 IFT54 METTL13 COMMD9 TSC22D3 CD109 SAE1 PELI2 DPYSL2
GPX8 PRR5 NUAK1 RAB5C RNF25 GULP1 ANXA2P2 MYO1B PRKAR1B MED20 VOPP1 TK1 TBL1XR1 DHFR2 SPIN1 CRYBG3 CTSH MELK RBM45 MYO5B LMNB2 NAV1 AGPAT2 TIMM17A CUEDC1
AGPAT3 NSL1 AMH SCPEP1 SAMHD1 ALYREF DYNLL2 DDX6 LRRC45 HEXIM2 POFUT1 ASF1A TMEM184A EPB41L4A LAD1 COPS2 RARS1 PHACTR2 KRT8 TUBA1A ZW10 ELF3 CENPP ARHGAP23 TMPO
SPATS2L PGD TEX261 SLC30A1 PRPF18 CSTB POMGNT2 ACTR3 CYB561A3 GPER1 GNA11 CHAF1B SH3KBP1 SDC1 TIRAP PSMA7 ANKRD2 RXRA ZMYND8 RIOK2 STIM1 FAM161A LHX2 MEX3D H2AX
IFT88 DHX40 COL4A4 PSMD1 PRXL2B E2F2 MAGI1 RANBP2 BCL2L11 STT3A NPAT ZNF362 ZNF267 RNPEP FOXM1 CDIPT SH3BP4 PAGR1 DHFR ANP32A LGALS9B MT1X EHMT2 MYBL1 TMOD2
DUSP12 POLA1 BRAT1 CENPB MYORG COPS8 VANGL2 SLC9A1 TPM3 ADAM10 NR2F1 EPC2 SMPD4 PSMD12 S100A14 FAM13B MUL1 IDH1 PCYOX1 BCOR LGALS3BP TRIM62 TUBA4A ASB9 UHRF1
TBL1Y DAB2IP ANKRD54 DNAJB6 FYN ZNF208 PCYT1A QRICH2 TRIM66 CTDSPL IFI27 EEF1A2 DHX9 SUSD1 GFUS NCLN SLC1A3 S100A10 APEX1 NDUFV3 AP1S2 D2HGDH TNIK HS6ST1 CORO1A
MYCBP2 TRIP6 RC3H2 CABLES1 MEGF8 RPP25 HYLS1 EPHB3 TBC1D22A PTGES TAF9B GSTP1 DNAAF11 CTSD G6PC3 RAI1 SEC63 CD276 NCKIPSD PBX1 SLC4A2 HELZ FAM222A TWF2 GET3
SHMT1 GTF2F1 DDX49 ABR ABLIM1 RBM15B NEDD1 DOK3 MSX2 ZWINT FZD1 NEBL AP1S3 ZHX1 MRFAP1L1 MAP3K12 IFT22 FRMD5 POMK DOP1A LMBR1 DENR USP6NL SSNA1 PARVA
MAML2 PPP5C CCNYL2 TEX264 ACSL3 ALDH3B1 WDFY3 ABHD8 DHCR24 CLINT1 TRIM6 BRD3 TMOD3 PCDH1 TCEA1 TPRG1L RFC2 CHMP6 TMEM14A ATF2 OSBPL11 CDK8 RHOV P3H1 CRABP2
NECTIN3 BAG1 NHERF1 GLS LY6G5C CXXC5 SRBD1 GTF3A SSBP3 CHRNA5 RAPGEF1 RC3H1 MAD1L1 MGAT5 INPP4B MISP IFIT1B ARHGAP18 SKA2 SPINT1 VEZF1 ZDHHC3 GSN MSH3 FBXL19
SIPA1L3 ARRDC3 ANXA1 GRB10 L3MBTL3 SORBS3 ZNF91 GNE MGAT5B FOXP4 ZNF629 NECAP2 SEPHS2 TSPAN15 UBL7 GALNT7 NSD1 CHST14 HR WARS1 SRPX KLK6 SLC35A2 USH1G PSMC2
CEP162 GAMT NPTN LPCAT2 CDC5L DNAJC15 AKAP1 ELF1 CCDC47 TBC1D9 NETO2 SMARCAL1 CFAP68 CTSB FARS2 ATAD3A SLC66A2 GTF2A1 TMEM127 MPDU1 CLOCK DAGLA SLC52A3 NPTXR DNAJC5
ANP32CP ANKEF1 RPP30 ZNF107 BCL11B TEX9 UPK3B IL22RA1 SPOP MACO1 ITM2C MESD THRA PHLDB1 SPDL1 PRELID1 PLSCR1 C2CD3 SGPL1 NFIX EIF2AK1 ARL6IP6 FRK PI4K2B CNP
TBL1X ZFHX3 GLCE FADD JOSD2 SLC2A1 S100A4 ARPC3 WIZ FASN MRPL57 RHOD ADPRHL1 ATP11A UBR3 PSKH1 TNS2 GPS1 NRM ELOA EPHB6 ZNF488 IFT46 PYGB MRPL44
BAD SMIM15 EEIG1 EMP2 COG4 THEM6 CDC27 SH2D4A COMMD1 ATAD3B RNF224 B3GLCT PDSS2 SLC44A1 PIERCE1 CPVL ANP32E CREBBP PRR22 CFL1 IKBIP MAZ PRKAR2A RNF40 SCAMP2
CYB561 CTSL SLC44A2 NCOR2 RPS19BP1

Gene set: PMC6978517-41467 2019 14262 MOESM4 ESM.xls-Down-regulated genes-Unnamed 9
Study: PMC6978517
